Cell type: COP_38, allen brain
Species: Homo sapiens
Database: Human Reference Atlas ASCT+B tables
Located in: brain
Organ: allen brain
References: Siletti, Kimberly et al. 2022. "Transcriptomic diversity of cell types across the adult human brain." bioRxiv. https://doi.org/10.1101/2022.10.12.511898; https://doi.org/10.1101/2022.10.12.511898

Gene markers (2):
- BCAS1 (brain enriched myelin associated protein 1)
- RP11-89N17.4
